Organism: Homo sapiens
Source: Enrichr library Elsevier Pathway Collection
Set type: genes taking part in a curated pathway
Resource: http://www.transgene.ru/disease-pathways/

Genes (15):
EFNA1 EFNA2 EFNA3 EFNA4 EFNA5 EFNB2 EFNB3 EPHA3 EPHA4 FYN JAK2 NOTCH1 STAT1 STAT3 STAT5A

Gene list: EphrinR -> STAT Signaling
